MTC1 (Saccharomyces cerevisiae): relations recorded in curated interaction databases

MTC1 interacts with PTK2 (BioGRID) [PMID 16319894]; SSA1 (IntAct) [PMID 19536198]; SSA2 (IntAct) [PMID 19536198]; TRA1 (IntAct) [PMID 16429126].